Disease: immunodeficiency with hyper-IgM type 2
Species: Rattus norvegicus
Database: Rat Genome Database disease ontology annotations
Description: A hyper IgM syndrome that is characterized by normal or elevated serum IgM levels with absence of IgG, IgA, and IgE, resulting in a profound susceptibility to bacterial infections that has material basis in homozygous or compound heterozygous mutation in the AICDA gene on chromosome 12p13.
Identifier: DOID:0060758
Synonyms: activation-induced cytidine deaminase deficiency; AID deficiency; HIGM2; HIGM2 syndrome; hyper IgM immunodeficiency syndrome type 2; hyper IgM syndrome 2
Parent terms: is a autosomal recessive disease; is a hyper IgM syndrome; is a Hypergammaglobulinemia
Evidence codes: ISO sequence orthology; ISS sequence or structural similarity

Genes annotated directly (1):
- Aicda (activation-induced cytidine deaminase): ISO from OMIM; ISO from ClinVar PMID:11007475; ISS from MouseDO
